Organism: Homo sapiens
Source: Enrichr library Rare Diseases GeneRIF Gene Lists
Set type: genes associated with a disease
Resource: https://www.ncbi.nlm.nih.gov/gene/about-generif

Genes (91):
HSD11B2, MTHFR, TMEM216, APC, INPP5E, LEP, CC2D2A, CDKN1C, WWP1, CEP290, COL1A1, NPHP3, ADAMTS13, CDKL5, XPNPEP3, ADAM12, MKS1, GHRL, SCN5A, RPGRIP1L, CDKAL1, APCDD1, ANK3, TCF7L2, XRCC4,
TTC21B, GLI3, ARL13B, GLIS2, COL2A1, CYP17A1, GATA1, ITGB2, LMNA, NPHP1, KCTD1, PSMB11, PAX2, PAX3, SIRT1, COMT, TBX1, GLI2, UBE3A, VAPA, AHI1, PRKAR1A, SHH, PNKP, MTRR,
ACTB, INVS, DYM, NIPA1, LEPR, DCAF17, IQCB1, ENPP1, SERPINA1, WRN, PRTFDC1, PIK3CD, NEK8, UBE3B, FZD4, FBN1, SERPINB5, EFNB1, CD40LG, ADRB3, SLC52A3, AKT1, CARTPT, PTGS2, APOE,
ITCH, SPART, BMP2, KCNJ11, SPAST, PTEN, FTO, PPARG, TIMM8A, EZH2, LIG4, ARVCF, TMEM67, RUNX1, NPHP4, HHEX

Set: Edwards syndrome
